peptidoglycan immune receptor activity
Mus musculus, Gene Ontology annotations

Combining with a peptidoglycan and transmitting the signal to initiate an innate immune response.

Identifier: GO:0016019
Parent terms: is a pattern recognition receptor activity
Aspect: molecular function
Evidence codes: IBA biological aspect of ancestor; IEA electronic annotation; ISO sequence orthology; ISS sequence or structural similarity

Genes annotated directly (4):
- Pglyrp1 (peptidoglycan recognition protein 1): enables, IBA; IEA; ISO; ISO PMID:11461926
- Pglyrp2 (peptidoglycan recognition protein 2): enables, ISS; IBA; IEA; ISO; 1 more
- Pglyrp3 (peptidoglycan recognition protein 3): enables, IBA; IEA; ISO
- Pglyrp4 (peptidoglycan recognition protein 4): enables, IBA; ISO
